Organism: Mus musculus
Source: DIANA-TarBase v9

Targets supported by HITS-CLIP (2):
- Aatf (apoptosis antagonizing transcription factor)
- Kpna3 (karyopherin subunit alpha 3)

microRNA: mmu-miR-6339
